xenogeneic
Homo sapiens, Harmonizome dataset GeneRIF Biological Term Annotations

Set type: biological term
Association: gene-biological term associations from literature-supported statements describing functions of genes
Measurement: association by literature curation

Genes (14):
CD40 LTA KLRK1 CD86 CD9 CD40LG NCR3LG1 CD47 CD80 NCR3 IL15 JAM3 IL2 GYPA
